NUDT4
Homo sapiens, miEAA, miRTarBase mature

microRNAs (17):
hsa-let-7a-5p hsa-let-7f-5p hsa-miR-10a-5p hsa-miR-10b-5p hsa-miR-153-5p hsa-miR-3185 hsa-miR-339-5p hsa-miR-361-3p hsa-miR-4421 hsa-miR-4684-5p hsa-miR-548c-3p hsa-miR-5699-3p hsa-miR-593-3p hsa-miR-6732-3p hsa-miR-6818-3p hsa-miR-6895-3p hsa-miR-8060
